TRB2 (AT5G67580) (part 1 of 2)
Arabidopsis thaliana, AGRIS AtRegNet

DAP-seq targets, PMID 27203113 (5441):
A/N-InvA, AAC1, AAE15, AAE16, AAO3, AAP4, AAT1, ABCA6, ABCA7, ABCB16, ABCB18, ABCB2, ABCB24, ABCB27, ABCB3, ABCB5, ABCB9, ABCC11, ABCF1, ABCF2, ABCG1, ABCG16, ABCG17, ABCG18, ABCG19,
ABCG29, ABCG30, ABCG33, ABCG8, ABCG9, ABCI12, ABCI21, ABF4, ABI3, ABI4, ABIL2, ACA3, ACBP1, ACD1, ACL5, ACOS5, ACP5, ACR5, ACR7, ADC2, ADF5, ADK, AE7, AFB5, AFP3,
AG, AGC2-1, AGD11, AGD13, AGD2, AGD9, AGF1, AGL13, AGL14, AGL16, AGL17, AGL18, AGL20, AGL21, AGL24, AGL31, AGL33, AGL36, AGL41, AGL55, AGL6, AGL71, AGL8, AGL81, AGL83,
AGL89, AGL95, AGL96, AGL97, AGO10, AGO2, AGO4, AGO6, AGO9, AGP10, AGP14, AHBP-1B, AHL18, AHL19, AHL20, AHL22, AHP3, AIB, AIF1, AIR1, AK-HSDH II, AK-LYS1, AKN2, AL7, ALA1,
ALC, ALN, ALY4, ANAC026, ANAC087, ANK, ANNAT3, ANT, ANX2, AOX1A, AOX1B, AOX1D, AP1, APC2, APG8A, APK, APPB1, APRL5, APRL6, APRR4, APS2, ARAC1, ARAC5, ARAD1, AREB3,
ARF18, ARF19, ARF21, ARGOS, ARI5, ARI9, ARL1, ARL2, ARO2, ARO4, ARP, ARP2, ARP6, ARP9, ARR15, ARR4, ARR9, ArRABA1h, ARV1, ASE3, ASF1B, ASG2, ASG4, ASHR2, ASL1,
ASL15, ASL5, ASN2, ASN3, AT-HSFA5, AT-IE, AT1G01260, AT1G01320, AT1G01453, AT1G01490, AT1G01670, AT1G01800, AT1G01910, AT1G02080, AT1G02210, AT1G02260, AT1G02330, AT1G02370, AT1G02380, AT1G02460, AT1G02600, AT1G02620, AT1G02650, AT1G02670, AT1G02710,
AT1G02870, AT1G02990, AT1G03022, AT1G03040, AT1G03250, AT1G03280, AT1G03370, AT1G03390, AT1G03457, AT1G03660, AT1G03720, AT1G03740, AT1G03810, AT1G03935, AT1G04030, AT1G04150, AT1G04210, AT1G04340, AT1G04570, AT1G04985, AT1G05061, AT1G05150, AT1G05320, AT1G05660, AT1G05740,
AT1G05785, AT1G05920, AT1G05925, AT1G06020, AT1G06070, AT1G06170, AT1G06210, AT1G06340, AT1G06420, AT1G06450, AT1G06500, AT1G06630, AT1G06640, AT1G06710, AT1G06720, AT1G06760, AT1G06923, AT1G07135, AT1G07160, AT1G07175, AT1G07440, AT1G07920, AT1G08120, AT1G08270, AT1G08280,
AT1G08360, AT1G08410, AT1G08530, AT1G08610, AT1G08760, AT1G08790, AT1G08910, AT1G09160, AT1G09260, AT1G09400, AT1G09470, AT1G09550, AT1G09590, AT1G09665, AT1G09690, AT1G09800, AT1G09980, AT1G10120, AT1G10140, AT1G10300, AT1G10385, AT1G10390, AT1G10490, AT1G10650, AT1G10690,
AT1G10745, AT1G10747, AT1G11060, AT1G11090, AT1G11100, AT1G11160, AT1G11280, AT1G11320, AT1G11380, AT1G11470, AT1G11482, AT1G11510, AT1G11540, AT1G11608, AT1G11800, AT1G11915, AT1G11925, AT1G12015, AT1G12100, AT1G12244, AT1G12450, AT1G12630, AT1G12830, AT1G12855, AT1G12960,
AT1G13000, AT1G13030, AT1G13240, AT1G13360, AT1G13370, AT1G13390, AT1G13410, AT1G13470, AT1G13630, AT1G13670, AT1G13830, AT1G13840, AT1G13880, AT1G13970, AT1G14170, AT1G14240, AT1G14570, AT1G14580, AT1G14640, AT1G14650, AT1G14680, AT1G14686, AT1G14950, AT1G15002, AT1G15280,
AT1G15560, AT1G15670, AT1G15680, AT1G15870, AT1G15920, AT1G15930, AT1G15940, AT1G16020, AT1G16430, AT1G16510, AT1G16680, AT1G16760, AT1G16916, AT1G16940, AT1G17010, AT1G17130, AT1G17160, AT1G17400, AT1G17410, AT1G17430, AT1G17490, AT1G17640, AT1G17790, AT1G17930, AT1G18070,
AT1G18540, AT1G18745, AT1G18850, AT1G18950, AT1G19010, AT1G19030, AT1G19373, AT1G19485, AT1G19660, AT1G19810, AT1G19840, AT1G19860, AT1G19990, AT1G20100, AT1G20150, AT1G20220, AT1G20290, AT1G20520, AT1G20580, AT1G20657, AT1G20670, AT1G20690, AT1G20740, AT1G20795, AT1G20880,
AT1G20990, AT1G21000, AT1G21090, AT1G21140, AT1G21160, AT1G21440, AT1G21470, AT1G21530, AT1G21610, AT1G21651, AT1G21738, AT1G21740, AT1G21790, AT1G22010, AT1G22030, AT1G22060, AT1G22067, AT1G22110, AT1G22230, AT1G22403, AT1G22410, AT1G22520, AT1G22720, AT1G22730, AT1G22882,
AT1G22950, AT1G23040, AT1G23100, AT1G23140, AT1G23149, AT1G23150, AT1G23160, AT1G23205, AT1G23220, AT1G23230, AT1G23280, AT1G23410, AT1G23560, AT1G23700, AT1G23724, AT1G23780, AT1G23790, AT1G23910, AT1G23980, AT1G24080, AT1G24159, AT1G24220, AT1G24230, AT1G24300, AT1G24440,
AT1G24686, AT1G25240, AT1G25275, AT1G25682, AT1G26380, AT1G26390, AT1G26400, AT1G26460, AT1G26500, AT1G26580, AT1G26740, AT1G26761, AT1G26850, AT1G26920, AT1G26940, AT1G27135, AT1G27213, AT1G27280, AT1G27290, AT1G27300, AT1G27400, AT1G27410, AT1G27430, AT1G27490, AT1G27640,
AT1G27850, AT1G27860, AT1G28080, AT1G28180, AT1G28307, AT1G28310, AT1G28327, AT1G28447, AT1G28610, AT1G28700, AT1G28920, AT1G29010, AT1G29060, AT1G29110, AT1G29160, AT1G29290, AT1G29480, AT1G29540, AT1G29670, AT1G29715, AT1G29720, AT1G29965, AT1G30016, AT1G30080, AT1G30090,
AT1G30200, AT1G30240, AT1G30250, AT1G30320, AT1G30350, AT1G30440, AT1G30470, AT1G30475, AT1G30710, AT1G30860, AT1G30880, AT1G30920, AT1G30940, AT1G30945, AT1G31050, AT1G31072, AT1G31090, AT1G31175, AT1G31300, AT1G31310, AT1G31380, AT1G31400, AT1G31440, AT1G31500, AT1G31530,
AT1G31550, AT1G31570, AT1G31620, AT1G31670, AT1G31690, AT1G31730, AT1G31835, AT1G31940, AT1G31983, AT1G32045, AT1G32140, AT1G32375, AT1G32420, AT1G32580, AT1G32583, AT1G32610, AT1G32650, AT1G32660, AT1G32680, AT1G32720, AT1G32810, AT1G32860, AT1G32910, AT1G32928, AT1G32970,
AT1G33130, AT1G33190, AT1G33250, AT1G33450, AT1G33530, AT1G33570, AT1G33600, AT1G33660, AT1G33740, AT1G33743, AT1G33780, AT1G33785, AT1G33855, AT1G33870, AT1G33890, AT1G33970, AT1G34030, AT1G34100, AT1G34110, AT1G34150, AT1G34250, AT1G34530, AT1G35110, AT1G35170, AT1G35183,
AT1G35186, AT1G35250, AT1G35280, AT1G35333, AT1G35340, AT1G35350, AT1G35365, AT1G35400, AT1G35435, AT1G35500, AT1G35516, AT1G35770, AT1G36060, AT1G36070, AT1G36140, AT1G36190, AT1G36210, AT1G36225, AT1G36250, AT1G36260, AT1G36305, AT1G36390, AT1G36530, AT1G36580, AT1G36595,
AT1G36650, AT1G36700, AT1G36720, AT1G36730, AT1G36732, AT1G36756, AT1G36922, AT1G36936, AT1G36940, AT1G36980, AT1G36990, AT1G36992, AT1G37007, AT1G37030, AT1G37036, AT1G37038, AT1G37057, AT1G38140, AT1G38440, AT1G40076, AT1G40083, AT1G40084, AT1G40099, AT1G40100, AT1G40104,
AT1G40105, AT1G40107, AT1G40113, AT1G40115, AT1G40121, AT1G40123, AT1G40131, AT1G40137, AT1G40141, AT1G40390, AT1G40470, AT1G41755, AT1G41770, AT1G41880, AT1G41920, AT1G42110, AT1G42210, AT1G42220, AT1G42230, AT1G42300, AT1G42310, AT1G42377, AT1G42390, AT1G42410, AT1G42420,
AT1G42430, AT1G42440, AT1G42450, AT1G42500, AT1G42580, AT1G42602, AT1G42705, AT1G42852, AT1G43005, AT1G43020, AT1G43140, AT1G43150, AT1G43195, AT1G43240, AT1G43290, AT1G43310, AT1G43320, AT1G43330, AT1G43415, AT1G43502, AT1G43575, AT1G43630, AT1G43666, AT1G43690, AT1G43765,
AT1G43770, AT1G43810, AT1G43860, AT1G44000, AT1G44020, AT1G44080, AT1G44160, AT1G44180, AT1G44191, AT1G44542, AT1G44674, AT1G44740, AT1G44780, AT1G44820, AT1G44835, AT1G45207, AT1G46840, AT1G46984, AT1G47300, AT1G47317, AT1G47370, AT1G47405, AT1G47465, AT1G47578, AT1G47595,
AT1G47813, AT1G47830, AT1G47940, AT1G47970, AT1G48060, AT1G48090, AT1G48160, AT1G48180, AT1G48405, AT1G48460, AT1G48530, AT1G48610, AT1G48650, AT1G48680, AT1G48700, AT1G48730, AT1G48860, AT1G49150, AT1G49180, AT1G49230, AT1G49250, AT1G49310, AT1G49350, AT1G49360, AT1G49450,
AT1G49470, AT1G49690, AT1G49700, AT1G49870, AT1G50040, AT1G50190, AT1G50380, AT1G50580, AT1G50660, AT1G50680, AT1G50730, AT1G50870, AT1G50880, AT1G50890, AT1G50920, AT1G50930, AT1G51000, AT1G51200, AT1G51290, AT1G51300, AT1G51330, AT1G51380, AT1G51650, AT1G51670, AT1G51790,
AT1G51870, AT1G51970, AT1G52060, AT1G52300, AT1G52380, AT1G52415, AT1G52600, AT1G52800, AT1G52950, AT1G52990, AT1G53010, AT1G53120, AT1G53260, AT1G53380, AT1G53440, AT1G53530, AT1G53542, AT1G53780, AT1G54050, AT1G54200, AT1G54260, AT1G54290, AT1G54550, AT1G54610, AT1G54850,
AT1G54890, AT1G54926, AT1G55030, AT1G55040, AT1G55050, AT1G55070, AT1G55100, AT1G55160, AT1G55221, AT1G55270, AT1G55280, AT1G55550, AT1G55660, AT1G55710, AT1G55790, AT1G55830, AT1G55928, AT1G56120, AT1G56140, AT1G56233, AT1G56242, AT1G56270, AT1G56345, AT1G56385, AT1G57570,
AT1G57610, AT1G57690, AT1G57710, AT1G57730, AT1G57775, AT1G57830, AT1G57835, AT1G57850, AT1G58010, AT1G58025, AT1G58090, AT1G58130, AT1G58220, AT1G58248, AT1G59690, AT1G59790, AT1G59910, AT1G59950, AT1G59970, AT1G60075, AT1G60180, AT1G60200, AT1G60360, AT1G60370, AT1G60640,
AT1G60670, AT1G60750, AT1G60783, AT1G61000, AT1G61030, AT1G61280, AT1G61640, AT1G61660, AT1G61665, AT1G61730, AT1G61740, AT1G61750, AT1G61795, AT1G61900, AT1G61990, AT1G62010, AT1G62150, AT1G62240, AT1G62250, AT1G62270, AT1G62410, AT1G62500, AT1G62510, AT1G62520, AT1G62660,
AT1G62770, AT1G62790, AT1G62970, AT1G62981, AT1G63040, AT1G63060, AT1G63080, AT1G63190, AT1G63206, AT1G63210, AT1G63280, AT1G63470, AT1G63480, AT1G63610, AT1G64035, AT1G64050, AT1G64180, AT1G64240, AT1G64380, AT1G64385, AT1G64563, AT1G64600, AT1G64628, AT1G65130, AT1G65220,
AT1G65385, AT1G65483, AT1G65780, AT1G65875, AT1G65907, AT1G66080, AT1G66100, AT1G66210, AT1G66235, AT1G66260, AT1G66480, AT1G66490, AT1G66500, AT1G66540, AT1G66650, AT1G66660, AT1G66850, AT1G66990, AT1G67035, AT1G67120, AT1G67130, AT1G67170, AT1G67250, AT1G67270, AT1G67328,
AT1G67350, AT1G67430, AT1G67455, AT1G67645, AT1G67870, AT1G67890, AT1G68185, AT1G68360, AT1G68490, AT1G68500, AT1G68552, AT1G68568, AT1G68570, AT1G68580, AT1G68820, AT1G68850, AT1G69060, AT1G69070, AT1G69080, AT1G69250, AT1G69420, AT1G69460, AT1G69485, AT1G69570, AT1G69580,
AT1G69825, AT1G69840, AT1G69980, AT1G69990, AT1G70120, AT1G70180, AT1G70190, AT1G70270, AT1G70350, AT1G70420, AT1G70518, AT1G70570, AT1G70740, AT1G70780, AT1G70782, AT1G70790, AT1G70885, AT1G70944, AT1G71350, AT1G71370, AT1G71680, AT1G71730, AT1G71865, AT1G72210, AT1G72350,
AT1G72390, AT1G72410, AT1G72416, AT1G72430, AT1G72550, AT1G72620, AT1G72740, AT1G72800, AT1G72820, AT1G72890, AT1G73200, AT1G73320, AT1G73445, AT1G73480, AT1G73510, AT1G73600, AT1G73620, AT1G73710, AT1G73760, AT1G73810, AT1G73850, AT1G74050, AT1G74120, AT1G74270, AT1G74300,
AT1G74456, AT1G74470, AT1G74510, AT1G74530, AT1G74820, AT1G75150, AT1G75200, AT1G75335, AT1G75530, AT1G75580, AT1G75710, AT1G75717, AT1G75860, AT1G75891, AT1G76250, AT1G76270, AT1G76350, AT1G76405, AT1G76440, AT1G76460, AT1G76480, AT1G76600, AT1G76630, AT1G76700, AT1G76911,
AT1G76940, AT1G76994, AT1G77030, AT1G77145, AT1G77230, AT1G77350, AT1G77460, AT1G77610, AT1G77640, AT1G77680, AT1G77730, AT1G77800, AT1G77820, AT1G77830, AT1G77930, AT1G78310, AT1G78420, AT1G78450, AT1G78480, AT1G78740, AT1G78750, AT1G78810, AT1G79010, AT1G79020, AT1G79075,
AT1G79090, AT1G79150, AT1G79510, AT1G79570, AT1G79640, AT1G79870, AT1G79910, AT1G79950, AT1G80000, AT1G80030, AT1G80120, AT1G80450, AT1G80580, AT1G80720, AT1G80810, AT1G80850, AT1G80870, AT1G80890, AT1G80990, AT1G81020, AT2G01023, AT2G01040, AT2G01050, AT2G01240, AT2G01310,
AT2G01330, AT2G01370, AT2G01410, AT2G01510, AT2G01550, AT2G01554, AT2G01560, AT2G01740, AT2G01818, AT2G01900, AT2G01920, AT2G02050, AT2G02148, AT2G02160, AT2G02370, AT2G02660, AT2G02720, AT2G02880, AT2G02890, AT2G03110, AT2G03240, AT2G03330, AT2G03470, AT2G03490, AT2G03505,
AT2G03580, AT2G03610, AT2G03630, AT2G03935, AT2G03950, AT2G03960, AT2G04042, AT2G04080, AT2G04100, AT2G04220, AT2G04230, AT2G04235, AT2G04250, AT2G04280, AT2G04290, AT2G04300, AT2G04305, AT2G04378, AT2G04480, AT2G04495, AT2G04570, AT2G04622, AT2G04690, AT2G04710, AT2G04740,
AT2G04750, AT2G04790, AT2G04840, AT2G04845, AT2G04930, AT2G05000, AT2G05020, AT2G05115, AT2G05120, AT2G05160, AT2G05390, AT2G05410, AT2G05420, AT2G05590, AT2G05600, AT2G05647, AT2G05670, AT2G05765, AT2G05800, AT2G05914, AT2G05970, AT2G06020, AT2G06025, AT2G06140, AT2G06166,
AT2G06230, AT2G06260, AT2G06285, AT2G06400, AT2G06420, AT2G06540, AT2G06555, AT2G06562, AT2G06750, AT2G06760, AT2G06775, AT2G06830, AT2G06940, AT2G07042, AT2G07530, AT2G07640, AT2G07687, AT2G07760, AT2G07788, AT2G09860, AT2G09862, AT2G09990, AT2G10030, AT2G10120, AT2G10160,
AT2G10226, AT2G10340, AT2G10420, AT2G10450, AT2G10480, AT2G10530, AT2G10570, AT2G10589, AT2G10605, AT2G10608, AT2G10670, AT2G10930, AT2G10940, AT2G10950, AT2G10965, AT2G10970, AT2G11010, AT2G11140, AT2G11170, AT2G11240, AT2G11440, AT2G11460, AT2G11650, AT2G11720, AT2G11740,
AT2G11775, AT2G11820, AT2G11870, AT2G11890, AT2G11910, AT2G11950, AT2G11983, AT2G12060, AT2G12290, AT2G12325, AT2G12340, AT2G12420, AT2G12630, AT2G12640, AT2G12660, AT2G12760, AT2G12780, AT2G12890, AT2G12935, AT2G12980, AT2G13175, AT2G13280, AT2G13295, AT2G13410, AT2G13470,
AT2G13547, AT2G13623, AT2G13690, AT2G13706, AT2G13710, AT2G13750, AT2G14000, AT2G14110, AT2G14190, AT2G14200, AT2G14255, AT2G14285, AT2G14430, AT2G14450, AT2G14460, AT2G14595, AT2G14650, AT2G14692, AT2G14700, AT2G14730, AT2G14760, AT2G14830, AT2G14850, AT2G14950, AT2G14990,
AT2G15045, AT2G15100, AT2G15170, AT2G15340, AT2G15380, AT2G15555, AT2G15800, AT2G15815, AT2G15840, AT2G15860, AT2G15930, AT2G16190, AT2G16220, AT2G16225, AT2G16270, AT2G16586, AT2G16620, AT2G16710, AT2G16730, AT2G16860, AT2G16880, AT2G16940, AT2G17064, AT2G17350, AT2G17360,
AT2G17410, AT2G17442, AT2G17460, AT2G17650, AT2G17705, AT2G17785, AT2G17850, AT2G17860, AT2G17960, AT2G18010, AT2G18090, AT2G18110, AT2G18140, AT2G18190, AT2G18220, AT2G18240, AT2G18320, AT2G18480, AT2G18570, AT2G18720, AT2G18721, AT2G18740, AT2G18780, AT2G18860, AT2G19080,
AT2G19090, AT2G19150, AT2G19180, AT2G19200, AT2G19320, AT2G19350, AT2G19390, AT2G19630, AT2G19870, AT2G19893, AT2G19910, AT2G20100, AT2G20110, AT2G20330, AT2G20360, AT2G20410, AT2G20805, AT2G20816, AT2G20940, AT2G20993, AT2G21000, AT2G21130, AT2G21440, AT2G21570, AT2G21920,
AT2G21930, AT2G22060, AT2G22155, AT2G22270, AT2G22380, AT2G22400, AT2G22425, AT2G22520, AT2G22660, AT2G23067, AT2G23070, AT2G23142, AT2G23148, AT2G23171, AT2G23300, AT2G23321, AT2G23360, AT2G23370, AT2G23530, AT2G23780, AT2G23790, AT2G23860, AT2G23870, AT2G23880, AT2G24040,
AT2G24110, AT2G24140, AT2G24255, AT2G24285, AT2G24310, AT2G24420, AT2G24460, AT2G24480, AT2G24530, AT2G24560, AT2G24617, AT2G24680, AT2G24700, AT2G24735, AT2G24945, AT2G25120, AT2G25130, AT2G25150, AT2G25210, AT2G25280, AT2G25330, AT2G25380, AT2G25450, AT2G25460, AT2G25560,
AT2G25590, AT2G25670, AT2G25770, AT2G25970, AT2G26130, AT2G26135, AT2G26210, AT2G26490, AT2G26690, AT2G26780, AT2G26790, AT2G26840, AT2G27260, AT2G27590, AT2G27710, AT2G27750, AT2G27790, AT2G27800, AT2G27900, AT2G27950, AT2G27980, AT2G28130, AT2G28280, AT2G28320, AT2G28330,
AT2G28490, AT2G28540, AT2G28605, AT2G28680, AT2G28790, AT2G28810, AT2G28980, AT2G29000, AT2G29065, AT2G29210, AT2G29220, AT2G29430, AT2G29620, AT2G29660, AT2G29930, AT2G30020, AT2G30300, AT2G30380, AT2G30650, AT2G30680, AT2G30690, AT2G30925, AT2G30940, AT2G31080, AT2G31215,
AT2G31240, AT2G31490, AT2G31610, AT2G31690, AT2G31810, AT2G31850, AT2G31945, AT2G32050, AT2G32070, AT2G32150, AT2G32160, AT2G32235, AT2G32310, AT2G32500, AT2G32560, AT2G32645, AT2G32710, AT2G32730, AT2G32760, AT2G32785, AT2G32795, AT2G32820, AT2G32850, AT2G33090, AT2G33190,
AT2G33280, AT2G33300, AT2G33370, AT2G33390, AT2G33410, AT2G33430, AT2G33435, AT2G33440, AT2G33550, AT2G33640, AT2G33650, AT2G33680, AT2G33730, AT2G34040, AT2G34150, AT2G34160, AT2G34210, AT2G34360, AT2G34370, AT2G34480, AT2G34510, AT2G34910, AT2G34950, AT2G35050, AT2G35170,
AT2G35387, AT2G35430, AT2G35460, AT2G35480, AT2G35590, AT2G35612, AT2G35637, AT2G35742, AT2G35750, AT2G35790, AT2G36160, AT2G36261, AT2G36330, AT2G36410, AT2G36485, AT2G36560, AT2G36724, AT2G36930, AT2G37070, AT2G37140, AT2G37220, AT2G37320, AT2G37435, AT2G37478, AT2G37480,
AT2G37520, AT2G37660, AT2G37730, AT2G38150, AT2G38180, AT2G38240, AT2G38365, AT2G38390, AT2G38450, AT2G38500, AT2G38590, AT2G38630, AT2G38680, AT2G38920, AT2G38950, AT2G38990, AT2G39040, AT2G39390, AT2G39530, AT2G39600, AT2G39710, AT2G39795, AT2G39980, AT2G40070, AT2G40085,
AT2G40095, AT2G40116, AT2G40316, AT2G40360, AT2G40435, AT2G40450, AT2G40620, AT2G40720, AT2G40802, AT2G40980, AT2G41120, AT2G41170, AT2G41312, AT2G41360, AT2G41380, AT2G41440, AT2G41445, AT2G41451, AT2G41590, AT2G41650, AT2G41790, AT2G41840, AT2G41930, AT2G42030, AT2G42140,
AT2G42450, AT2G42460, AT2G42470, AT2G42550, AT2G42650, AT2G42885, AT2G43140, AT2G43150, AT2G43180, AT2G43270, AT2G43310, AT2G43460, AT2G43660, AT2G43795, AT2G43860, AT2G43880, AT2G43890, AT2G44000, AT2G44030, AT2G44065, AT2G44120, AT2G44250, AT2G44430, AT2G44510, AT2G44580,
AT2G44710, AT2G44995, AT2G45260, AT2G45460, AT2G45540, AT2G45620, AT2G45710, AT2G45780, AT2G45860, AT2G46040, AT2G46192, AT2G46360, AT2G46600, AT2G46690, AT2G47010, AT2G47210, AT2G47330, AT2G47410, AT2G47540, AT2G47570, AT2G47670, AT2G47790, AT2G47890, AT2G48160, AT3G01015,
AT3G01060, AT3G01085, AT3G01160, AT3G01175, AT3G01260, AT3G01270, AT3G01316, AT3G01322, AT3G01326, AT3G01380, AT3G01410, AT3G01630, AT3G01660, AT3G01890, AT3G02060, AT3G02080, AT3G02200, AT3G02242, AT3G02250, AT3G02290, AT3G02400, AT3G02420, AT3G02530, AT3G02555, AT3G02560,
AT3G02620, AT3G02670, AT3G02760, AT3G02790, AT3G02832, AT3G02890, AT3G02900, AT3G03000, AT3G03030, AT3G03060, AT3G03070, AT3G03150, AT3G03270, AT3G03280, AT3G03290, AT3G03360, AT3G03460, AT3G03610, AT3G03670, AT3G03726, AT3G03776, AT3G03880, AT3G03920, AT3G03930, AT3G03960,
AT3G04050, AT3G04470, AT3G04480, AT3G04500, AT3G04540, AT3G04640, AT3G04650, AT3G04715, AT3G04760, AT3G04840, AT3G04920, AT3G04950, AT3G04997, AT3G05060, AT3G05070, AT3G05110, AT3G05230, AT3G05400, AT3G05415, AT3G05430, AT3G05440, AT3G05460, AT3G05560, AT3G05600, AT3G05810,
AT3G06019, AT3G06070, AT3G06240, AT3G06330, AT3G06670, AT3G06690, AT3G06700, AT3G07030, AT3G07110, AT3G07150, AT3G07300, AT3G07310, AT3G07400, AT3G07500, AT3G07620, AT3G07640, AT3G07660, AT3G07730, AT3G07750, AT3G08020, AT3G08530, AT3G08570, AT3G08620, AT3G08630, AT3G08943,
AT3G08947, AT3G08960, AT3G09080, AT3G09085, AT3G09140, AT3G09180, AT3G09380, AT3G09510, AT3G09550, AT3G09630, AT3G09850, AT3G09930, AT3G10030, AT3G10330, AT3G10350, AT3G10530, AT3G10540, AT3G10580, AT3G10590, AT3G10630, AT3G10770, AT3G10810, AT3G10815, AT3G10820, AT3G10840,
AT3G10880, AT3G10915, AT3G10970, AT3G11100, AT3G11160, AT3G11165, AT3G11250, AT3G11380, AT3G11405, AT3G11450, AT3G11470, AT3G11580, AT3G11590, AT3G11740, AT3G11800, AT3G12190, AT3G12650, AT3G12710, AT3G12775, AT3G12860, AT3G12981, AT3G13070, AT3G13160, AT3G13226, AT3G13277,
AT3G13280, AT3G13310, AT3G13340, AT3G13350, AT3G13403, AT3G13510, AT3G13674, AT3G13677, AT3G13686, AT3G13700, AT3G13820, AT3G13857, AT3G13910, AT3G13965, AT3G13990, AT3G14075, AT3G14190, AT3G14380, AT3G14700, AT3G14890, AT3G14910, AT3G14960, AT3G14970, AT3G15040, AT3G15350,
AT3G15351, AT3G15410, AT3G15460, AT3G15470, AT3G15550, AT3G15600, AT3G15860, AT3G15935, AT3G15960, AT3G16040, AT3G16200, AT3G16220, AT3G16270, AT3G16350, AT3G16370, AT3G16590, AT3G16600, AT3G16740, AT3G16780, AT3G16820, AT3G17100, AT3G17190, AT3G17410, AT3G17450, AT3G17480,
AT3G17500, AT3G17530, AT3G17540, AT3G17550, AT3G17570, AT3G17620, AT3G17715, AT3G17845, AT3G18210, AT3G18280, AT3G18560, AT3G18640, AT3G18720, AT3G18790, AT3G18840, AT3G18860, AT3G18900, AT3G18950, AT3G19080, AT3G19120, AT3G19240, AT3G19310, AT3G19360, AT3G19370, AT3G19430,
AT3G19440, AT3G19520, AT3G19560, AT3G19615, AT3G19630, AT3G19740, AT3G19850, AT3G19870, AT3G19880, AT3G19890, AT3G19910, AT3G19950, AT3G19970, AT3G20030, AT3G20200, AT3G20240, AT3G20360, AT3G20490, AT3G20555, AT3G20640, AT3G20690, AT3G20705, AT3G20710, AT3G20760, AT3G20890,
AT3G20980, AT3G21000, AT3G21010, AT3G21080, AT3G21100, AT3G21120, AT3G21130, AT3G21380, AT3G21480, AT3G21570, AT3G21610, AT3G21710, AT3G21755, AT3G21770, AT3G21805, AT3G21965, AT3G22230, AT3G22270, AT3G22340, AT3G22350, AT3G22520, AT3G22660, AT3G22700, AT3G22710, AT3G22800,
AT3G22845, AT3G22920, AT3G22937, AT3G23260, AT3G23310, AT3G23420, AT3G23940, AT3G23960, AT3G24100, AT3G24190, AT3G24210, AT3G24230, AT3G24490, AT3G24615, AT3G24640, AT3G24690, AT3G24830, AT3G25090, AT3G25120, AT3G25570, AT3G25572, AT3G25600, AT3G25725, AT3G25795, AT3G25805,
AT3G25870, AT3G26000, AT3G26050, AT3G26110, AT3G26134, AT3G26250, AT3G26390, AT3G26430, AT3G26470, AT3G26510, AT3G26730, AT3G26750, AT3G26850, AT3G26934, AT3G26950, AT3G27050, AT3G27100, AT3G27110, AT3G27150, AT3G27331, AT3G27800, AT3G27880, AT3G28040, AT3G28216, AT3G28223,
AT3G28230, AT3G28270, AT3G28280, AT3G28330, AT3G28420, AT3G28460, AT3G28500, AT3G28560, AT3G28630, AT3G28690, AT3G28830, AT3G28840, AT3G28850, AT3G28870, AT3G28900, AT3G28918, AT3G28940, AT3G29032, AT3G29040, AT3G29070, AT3G29075, AT3G29105, AT3G29153, AT3G29156, AT3G29170,
AT3G29185, AT3G29260, AT3G29270, AT3G29515, AT3G29572, AT3G29633, AT3G29640, AT3G29725, AT3G29734, AT3G29773, AT3G29774, AT3G29786, AT3G29792, AT3G29805, AT3G29820, AT3G29970, AT3G30110, AT3G30120, AT3G30147, AT3G30150, AT3G30160, AT3G30170, AT3G30213, AT3G30250, AT3G30281,
AT3G30335, AT3G30370, AT3G30380, AT3G30396, AT3G30430, AT3G30456, AT3G30520, AT3G30570, AT3G30580, AT3G30582, AT3G30700, AT3G30703, AT3G30705, AT3G30718, AT3G30719, AT3G30763, AT3G30778, AT3G30800, AT3G30835, AT3G30836, AT3G30841, AT3G30847, AT3G30885, AT3G31300, AT3G31410,
AT3G31425, AT3G31630, AT3G31908, AT3G31970, AT3G32023, AT3G32029, AT3G32050, AT3G32195, AT3G32210, AT3G32230, AT3G32240, AT3G32383, AT3G32425, AT3G32455, AT3G32465, AT3G32990, AT3G33058, AT3G33072, AT3G33112, AT3G33148, AT3G33169, AT3G33572, AT3G33575, AT3G33595, AT3G40640,
AT3G41761, AT3G42050, AT3G42060, AT3G42140, AT3G42178, AT3G42180, AT3G42181, AT3G42200, AT3G42233, AT3G42255, AT3G42290, AT3G42316, AT3G42340, AT3G42350, AT3G42353, AT3G42360, AT3G42380, AT3G42386, AT3G42420, AT3G42450, AT3G42570, AT3G42610, AT3G42628, AT3G42645, AT3G42650,
AT3G42766, AT3G42806, AT3G42930, AT3G42935, AT3G43020, AT3G43095, AT3G43110, AT3G43128, AT3G43230, AT3G43240, AT3G43291, AT3G43350, AT3G43358, AT3G43470, AT3G43500, AT3G43520, AT3G43546, AT3G43572, AT3G43574, AT3G43575, AT3G43590, AT3G43610, AT3G43710, AT3G43730, AT3G43910,
AT3G44070, AT3G44093, AT3G44096, AT3G44240, AT3G44262, AT3G44330, AT3G44370, AT3G44380, AT3G44450, AT3G44510, AT3G44570, AT3G44590, AT3G44710, AT3G44757, AT3G44780, AT3G44800, AT3G44805, AT3G44810, AT3G44840, AT3G44940, AT3G44980, AT3G45190, AT3G45200, AT3G45210, AT3G45242,
AT3G45260, AT3G45285, AT3G45400, AT3G45450, AT3G45555, AT3G45560, AT3G45710, AT3G45740, AT3G45750, AT3G45760, AT3G45800, AT3G45810, AT3G45820, AT3G45840, AT3G45900, AT3G45940, AT3G46050, AT3G46070, AT3G46190, AT3G46210, AT3G46310, AT3G46360, AT3G46370, AT3G46410, AT3G46420,
AT3G46630, AT3G46810, AT3G46840, AT3G46901, AT3G46950, AT3G47080, AT3G47130, AT3G47190, AT3G47240, AT3G47342, AT3G47590, AT3G47610, AT3G47680, AT3G47800, AT3G48140, AT3G48208, AT3G48210, AT3G48275, AT3G48344, AT3G48745, AT3G48800, AT3G48860, AT3G48900, AT3G49000, AT3G49030,
AT3G49080, AT3G49200, AT3G49305, AT3G49340, AT3G49350, AT3G49440, AT3G49450, AT3G49480, AT3G49601, AT3G49645, AT3G49725, AT3G49740, AT3G49765, AT3G49830, AT3G49900, AT3G49910, AT3G50090, AT3G50150, AT3G50200, AT3G50230, AT3G50301, AT3G50320, AT3G50370, AT3G50430, AT3G50550,
AT3G50580, AT3G50620, AT3G50755, AT3G50764, AT3G50808, AT3G50825, AT3G50850, AT3G50990, AT3G51020, AT3G51050, AT3G51057, AT3G51120, AT3G51190, AT3G51340, AT3G51390, AT3G51410, AT3G51640, AT3G51650, AT3G51690, AT3G51720, AT3G51750, AT3G51915, AT3G51950, AT3G51990, AT3G52155,
AT3G52210, AT3G52330, AT3G52350, AT3G52480, AT3G52490, AT3G52580, AT3G52630, AT3G52660, AT3G52690, AT3G52730, AT3G52790, AT3G52920, AT3G52950, AT3G52990, AT3G53070, AT3G53190, AT3G53294, AT3G53430, AT3G53440, AT3G53470, AT3G53630, AT3G53640, AT3G53680, AT3G53690, AT3G53830,
AT3G53840, AT3G53860, AT3G53870, AT3G53890, AT3G54060, AT3G54130, AT3G54150, AT3G54190, AT3G54520, AT3G54680, AT3G54750, AT3G54940, AT3G55020, AT3G55350, AT3G55410, AT3G55490, AT3G55540, AT3G55550, AT3G55590, AT3G55600, AT3G55680, AT3G55690, AT3G55720, AT3G55750, AT3G55870,
AT3G55930, AT3G56020, AT3G56220, AT3G56360, AT3G56370, AT3G56420, AT3G56550, AT3G56610, AT3G56780, AT3G57000, AT3G57010, AT3G57120, AT3G57320, AT3G57340, AT3G57450, AT3G57460, AT3G57570, AT3G57790, AT3G57800, AT3G57990, AT3G58130, AT3G58260, AT3G58330, AT3G58360, AT3G58440,
AT3G58560, AT3G58570, AT3G58610, AT3G58690, AT3G58700, AT3G58770, AT3G58800, AT3G58960, AT3G59170, AT3G59230, AT3G59260, AT3G59350, AT3G59680, AT3G59710, AT3G59720, AT3G59730, AT3G59800, AT3G59845, AT3G59940, AT3G60070, AT3G60245, AT3G60340, AT3G60590, AT3G60670, AT3G60760,
AT3G60780, AT3G60790, AT3G61035, AT3G61240, AT3G61370, AT3G61490, AT3G61690, AT3G61960, AT3G61980, AT3G62140, AT3G62240, AT3G62270, AT3G62330, AT3G62360, AT3G62422, AT3G62450, AT3G62490, AT3G62510, AT3G62590, AT3G62900, AT3G63070, AT3G63210, AT3G63240, AT3G63380, AT3G66654,
AT4G00040, AT4G00070, AT4G00124, AT4G00130, AT4G00160, AT4G00170, AT4G00232, AT4G00238, AT4G00250, AT4G00305, AT4G00315, AT4G00320, AT4G00413, AT4G00467, AT4G00525, AT4G00560, AT4G00651, AT4G00810, AT4G00910, AT4G01020, AT4G01230, AT4G01290, AT4G01355, AT4G01460, AT4G01505,
AT4G01515, AT4G01640, AT4G01730, AT4G01960, AT4G02005, AT4G02040, AT4G02055, AT4G02110, AT4G02160, AT4G02190, AT4G02310, AT4G02340, AT4G02450, AT4G02465, AT4G02530, AT4G02555, AT4G02580, AT4G02655, AT4G02660, AT4G02733, AT4G02840, AT4G02850, AT4G02880, AT4G02930, AT4G03010,
AT4G03020, AT4G03170, AT4G03220, AT4G03290, AT4G03295, AT4G03298, AT4G03305, AT4G03310, AT4G03340, AT4G03420, AT4G03610, AT4G03620, AT4G03635, AT4G03650, AT4G03710, AT4G03728, AT4G03750, AT4G03870, AT4G03873, AT4G03876, AT4G03912, AT4G03923, AT4G04110, AT4G04170, AT4G04190,
AT4G04313, AT4G04375, AT4G04404, AT4G04407, AT4G04460, AT4G04630, AT4G04650, AT4G04690, AT4G04760, AT4G04940, AT4G04980, AT4G04990, AT4G05076, AT4G05080, AT4G05250, AT4G05260, AT4G05265, AT4G05370, AT4G05380, AT4G05430, AT4G05470, AT4G05475, AT4G05490, AT4G05500, AT4G05505,
AT4G05553, AT4G05575, AT4G05585, AT4G05620, AT4G06480, AT4G06488, AT4G06510, AT4G06511, AT4G06535, AT4G06537, AT4G06540, AT4G06547, AT4G06570, AT4G06571, AT4G06613, AT4G06637, AT4G06676, AT4G07330, AT4G07390, AT4G07425, AT4G07470, AT4G07480, AT4G07583, AT4G07747, AT4G07896,
AT4G07915, AT4G07935, AT4G07946, AT4G07965, AT4G07990, AT4G08035, AT4G08076, AT4G08078, AT4G08090, AT4G08106, AT4G08107, AT4G08110, AT4G08120, AT4G08135, AT4G08145, AT4G08151, AT4G08170, AT4G08230, AT4G08263, AT4G08270, AT4G08340, AT4G08370, AT4G08395, AT4G08430, AT4G08450
